THAP7 (THAP domain containing 7)
Homo sapiens, ChEA3 tissue library, endocrine glands

Content: genes co-expressed with the factor in samples of this tissue

Co-expressed genes (300):
POLR2J, MRPL41, CRTC2, TMUB1, AUP1, CCDC106, MAF1, CCDC12, SDR39U1, FBXL15, PQBP1, NAXD, PAXX, SPSB3, FAAP100, FPGS, PCBD1, MAPK7, MRPL57, ADCK5, FO538757.1, CFAP298, G6PC3, PGLS, LSM2,
SSBP4, STX10, LMF1, MRPL58, GPR4, PTDSS2, RPL29, CLEC4GP1, CDK20, ZDHHC8, CDK9, QDPR, PPOX, TMEM160, HAGH, PRAF2, CUEDC2, SCYL1, AAAS, NAT14, PWWP2B, CIB1, ZNF524, ZNF428, NDUFA7,
ATP5IF1, GAPDHP64, NELFE, MOCS2, STARD10, CHMP2A, B4GALT7, THOC7, UCK1, RPL14, SART1, WASHC1, NPEPL1, DPM3, GNPTG, C19orf53, BRAT1, NPRL2, RTL8A, PYM1, BCKDK, NR1H2, CTBP1, SLC25A35, NUDC,
RPP25L, NOXA1, MLF2, RPS3AP49, RABEP2, RANGRF, KAT5, MED25, SPATA20, CZIB, DMAC1, LY6E, TRMT2A, HSF1, POMGNT2, OTUD5, KAT2A, MPG, HSPB1, ETHE1, MRPL28, WHRN, SHFL, ZNF213, NEFM,
ABHD14B, GAPDHP21, RABGGTA, RSAD1, NOL3, MRPL38, ATP5F1D, MYL9, TNFSF12, LIMS2, RPS15AP1, UBL7, RHOT2, RNF31, ABCC6P1, VPS28, ATP5MC2P4, YIPF3, SLC25A28, APBB3, SLX9, TLE5, TMEM120A, PIGQ, RPL3P8,
FAM229B, RPL27A, KRTCAP2, CENPT, PSMB4, FBXL6, RPS7, NDUFB10, RP11-5A19.5, PANX2, SIPA1, MRPS36P1, RPL35P1, BBLN, RPL21P39, RP11-231C14.4, LLNLR-285B5.1, NUDT16, RP11-264F23.1, FAM174A, CCDC71, PDZD11, HYAL2, MTFR1L, SORBS3,
NT5DC2, RPL32P9, VPS9D1, PEX11G, PTGES2, NEIL1, RPL8, RPL18P13, NAA10, RNPEPL1, RPS15, BCS1L, PHETA1, SCNN1D, AC012314.1, AC012314.2, AC012314.3, AC012314.4, AC012314.5, AC012314.6, NRSN2, SARS2, DUS1L, MZT2B, RPS10P5,
C16orf86, MBD3, GAPDHP2, TELO2, ARL6IP4, ZNF865, TRAPPC2L, RBBP4P5, H2AJ, PPP1R35, COMT, RPL32P29, NDUFB4, TAF6L, ARSA, PRR13P5, STX4, SERPINB6, PTPA, CHCHD2P2, NDUFB9, AC021016.7, CNPY2, TBC1D3L, TRMT112,
PCGF2, MEPCE, TAF1C, PSENEN, CHCHD2P8, TUBB4BP3, F8A1, RP11-92K2.2, NT5C, FAM167B, CORO1B, NCKAP5L, NECAB3, ABCC11, IFI27L1, RP11-771F20.1, RP13-585F24.1, RPL5P23, RP11-630I5.1, CTD-2587H24.4, AGAP3, RP11-766H1.1, HSF4, NCBP2AS2, UBXN1,
RBCK1, ITPA, RPL29P28, RP4-583P15.15, RP1-199J3.5, ZFPM1, RP11-49K24.6, FTCD, MATCAP1, SAT2, USP21, OR7E59P, RP11-373E16.1, SSR4, RPL7AP11, AC009948.7, PMFBP1, EEF1A1P1, TRAPPC1, EML3, ALG1, VPS72, RPL5P3, COQ9, GOT2P3,
TMX2-CTNND1, PRPF40B, MMP24OS, TBKBP1, BCRP3, CSTA, RPL23AP58, MYG1, TCIRG1, MIX23P3, ROBO3, CTD-2267D19.4, THNSL2, AC003080.4, S100A11P2, PSEN2, SULT2B1, MZT2A, SSNA1, PYCR3, E4F1, NIPSNAP1, MTRES1, RP11-133N21.7, INO80E,
PGAM1P2, MIB2, RP11-296P7.4, TPT1P9, TMEM259, ZACN, RP11-449L13.2, HMGN1P35, CCDC188, JAGN1, RPL10AP2, TMEM8B, NTHL1, MYL6P5, RP11-832N8.1, MICALL2, TNS2, LRRC37A13P, RP11-1109M24.14, ACADVL, NFATC4, GSTK1, RAB24, TMEM25, DUSP26
